# primary sclerosing cholangitis

Organism: Danio rerio
Source: Alliance of Genome Resources disease annotations
Evidence codes: IEA electronic annotation

A sclerosing cholangitis characterized by fibroobliterative inflammation of the biliary tract, leading to cirrhosis and portal hypertension.

Associated genes (19):
- mhc2dcb (major histocompatibility complex class II DCB gene): implicated via orthology, IEA based on HLA-DQB1 (Hsa)
- mir200b (microRNA 200b): marker via orthology, IEA based on MIR200B (Hsa)
- mhc2d8.45b1 (major histocompatibility complex class II d8.45b1): implicated via orthology, IEA based on HLA-DQB1 (Hsa)
- dnase1 (deoxyribonuclease I): marker via orthology, IEA based on DNASE1 (Hsa)
- vegfab (vascular endothelial growth factor Ab): marker via orthology, IEA based on VEGFA (Hsa)
- gnrhr2 (gonadotropin releasing hormone receptor 2): marker via orthology, IEA based on GNRHR (Hsa)
- krt18b (keratin 18b): marker via orthology, IEA based on KRT18 (Hsa)
- mhc2dbb (major histocompatibility complex class II DBB gene): implicated via orthology, IEA based on HLA-DQB1 (Hsa)
- vegfaa (vascular endothelial growth factor Aa): marker via orthology, IEA based on VEGFA (Hsa)
- abcb4 (ATP binding cassette subfamily B member 4): implicated via orthology, IEA based on Abcb4 (Mmu)
- krt18a.1 (keratin 18a, tandem duplicate 1): marker via orthology, IEA based on KRT18 (Hsa)
- krt18a.2 (keratin 18a, tandem duplicate 2): marker via orthology, IEA based on KRT18 (Hsa)
- mhc2dgb (major histocompatibility complex class II DGB gene): implicated via orthology, IEA based on HLA-DQB1 (Hsa)
- tnfa (tumor necrosis factor a (TNF superfamily, member 2)): marker via orthology, IEA based on TNF (Hsa)
- mhc2dab (major histocompatibility complex class II DAB gene): implicated via orthology, IEA based on HLA-DQB1 (Hsa)
- cftr (CF transmembrane conductance regulator): implicated via orthology, IEA based on CFTR (Hsa)
- vdrb (vitamin D receptor b): marker via orthology, IEA based on VDR (Hsa)
- vdra (vitamin D receptor a): marker via orthology, IEA based on VDR (Hsa)
- tnfb (tumor necrosis factor b (TNF superfamily, member 2)): marker via orthology, IEA based on TNF (Hsa)

Identifier: DOID:0060643
Synonyms: primary sclerosing cholangitides; PSC
Parent terms: is a sclerosing cholangitis
